# lithium ion transport

Organism: Rattus norvegicus
Source: Gene Ontology annotations
Aspect: biological process
Evidence codes: ISO sequence orthology

The directed movement of lithium ion into, out of or within a cell, or between cells, by means of some agent such as a transporter or pore.

Genes annotated directly (1):
- Slc9b2 (solute carrier family 9 member B2): involved in, ISO

Identifier: GO:0010351
Synonyms: lithium transport
Parent terms: is a metal ion transport
